Organism: Bos taurus
Source: Gene Ontology annotations
Aspect: biological process
Evidence codes: IEA electronic annotation

Genes annotated directly (1):
- MTHFD1L (methylenetetrahydrofolate dehydrogenase (NADP+ dependent) 1 like): involved in, IEA

Further genes annotated to more specific terms (2):
- MTHFD2 (methylenetetrahydrofolate dehydrogenase (NADP+ dependent) 2, methenyltetrahydrofolate cyclohydrolase)
- SHMT2 (serine hydroxymethyltransferase 2)

GO term: formate metabolic process
The chemical reactions and pathways involving formate, also known as methanoate, the anion HCOO- derived from methanoic (formic) acid.
Identifier: GO:0015942
Synonyms: formate metabolism
Parent terms: is a monocarboxylic acid metabolic process
Child terms with annotated genes: formate biosynthetic process (3)
